Organism: Rattus norvegicus
Source: Rat Genome Database disease ontology annotations
Evidence codes: ISO sequence orthology

Genes annotated directly (1):
- Gjc2 (gap junction protein, gamma 2): ISO from CTD; ISO from OMIM; ISO from ClinVar PMID:18094336; 1 more

Disease: hereditary spastic paraplegia 44
A hereditary spastic paraplegia that has material basis in mutation in the GJC2 gene on chromosome 1q42.
Identifier: DOID:0110796
Synonyms: autosomal recessive spastic paraplegia 44; spastic paraplegia 44; SPG44
Parent terms: is a autosomal recessive disease; is a hereditary spastic paraplegia
